Gene set: Fusome
Species: Homo sapiens
Database: Harmonizome dataset COMPARTMENTS Text-mining Protein Localization Evidence Scores 2025
Description: A large intracellular spectrin-rich structure that has been found in insect germline cells and mammalian hematopoietic cells. The fusome is an elongated, branched structure, formed from the spherical spectrosome organelle. (Gene Ontology, GO_0045169)
Link: http://amigo.geneontology.org/amigo/term/GO:0045169
Set type: cellular component
Association: protein-cellular component associations from automated text-mining of biomedical literature
Measurement: association by text-mining

Genes (412):
LGALS4 ADD2 ADD3 ADD1 PHC3 BICD1 PIWIL4 PIWIL1 ANLN DSPP H2AZ2 H3-7 H3C13 H3-5 H3-4 H3C7 H3-3B CCNA1 PHF7 CCNA2 UROD FZR1 PARD3 PHGDH DENND2B
WNT4 ISY1-RAB43 WNT6 FZD2 RPL32 CNGA1 GAS2 GLB1 ANK1 ANK2 AGO3 CCNB3 CDH17 RAB11A FBL CHEK2 ANK3 TEX14 H2BC21 FZD9 RBFOX1 SEPTIN8 CLASP2 SMARCA1 AURKB
SETDB1 TDRD9 CDK1 SHKBP1 TMEM97 NR5A2 CCNL2 SEPTIN6 SMARCA5 SNRPA1 INSR H2BK1 H2BW1 H2BW2 H2BC12L DPP7 H2BC13 H2BC18 H2BC26 H2BC9 H2BC14 H2BC17 H2BC15 H2BC3 H2BC11
H2BC12 JTB H2BC4 H2BC1 H2BC5 CTRL GPC1 CPAP EGFR SCAPER BPTF CASP3 DNTT JPT1 CTNNB1 TMOD4 FBF1 OSR1 NANOS2 CISH EIF4A2 SAMD13 PLD6 RNF17 TMOD1
EIF4A1 PELO CHURC1-FNTB AGO1 MEX3D RANBP9 NR5A1 ANAPC7 RPL19 EGF SCRIB SPTB NUP98 SASS6 KAT5 DNAH12 PLK1 CENPS-CORT PRPF18 PABPC1L2A PKMYT1 OSR2 MYC PUM1 PABPC4L
FLNB SRRT NANOS1 YWHAE NAXE RAB6C EIF2B2 TMOD2 DNAJB9 PARG PABPC5 HAL TMOD3 KLHDC9 NOTUM CCDC157 EIF2B1 SPO11 CKAP5 FLNC CNOT9 MIB2 CNOT4 DDX4 TEX29
SSR1 HSPA4 PABPC1L TP53RK TENT4B CPEB1 PABPC3 EIF4E CHMP4B CHMP4C H2AC20 H2AC19 DICER1 BIRC5 PUF60 NSD2 EN2 DAZL SMAD3 CDK2 RPS13 TRAT1 TCP1 TERB2 MYH14
CLASP1 GTSF1 TTI1 GMNN CNTROB RPL30 PCNT LARGE1 CNOT1 MSI2 RAC2 GTF2F1 CEP55 SPTAN1 ZNF132 FLNA EIF2S3 EIF4A3 SLC39A1 DNAJC7 TRIM66 BANF2 TARBP2 FAU RACGAP1
ACLY RPS2 BANP KLC4 CIMAP2 INCENP SMOX EIF4G2 MAF PROCA1 CLASRP LARP1 HSPA2 RBM44 PRPF3 MAJIN LMX1A TUT1 CDCA8 TARS3 AXIN1 RPS17 CCDC12 TUT4 PABPC4
BSPH1 SNRPD2 SEPTIN4 GAPDHS CENPA PLEK2 JARID2 CDC42 E2F2 TDRD5 SGPL1 VPS18 PLEK TARS2 MACF1 DNAH8 RHOXF1 STK11 CUL1 TNPO3 RAB5A TERB1 CLIP2 MYO1A PRKG1
PFN4 POLI TRIM71 NUMBL PFN3 SYCP1 INCA1 KLC3 DKC1 RRN3 CNTLN RPL6 PYCR1 TARS1 COX5A MOB4 EXOC6 EXOC2 BAZ1A MAGEB4 TRAK2 WEE1 KDM1A RBBP4 MSN
MROH2B PTPRU SEPTIN1 NECAP2 PAFAH1B1 L3MBTL4 SLC13A5 SUCO SETD1A ALYREF PTBP2 BMP2 UTRN CBLIF PYDC1 CHD3 SPTA1 ADAM8 E2F1 BANF1 UBE2C HSD17B10 USP4 TPR ZBED1
PUM2 DENND5B MSI1 STXBP3 RAB35 CDKN3 SETD2 LIN54 EPHA5 PFN1 MAEL ATRX FSHR SEPTIN7 DAAM1 NUMB NUMA1 ZNF410 MAPK8 SLC25A2 GAS2L2 HAUS7 EIF2AK3 SH3D19 KLC1
KEAP1 PPP1R16A TRIM32 HSPG2 ENDOG CCDC112 GALK2 PGC MTREX NUP107 TDRD7 ATAT1 BLID MFN2 SNRPE PHACTR2 PANX1 FKBP1B CNPY4 TSKS RNF25 BMPER YLPM1 CLIP1 DENR
NOBOX RBMXL2 DDX39B MRPL55 CCDC124 CD2 UBAP1 G2E3 TRAK1 ECD EIF5 TDRD12 H4C7 CA1 GFY COPS5 TP53 RPTOR RPS6KB2 NOB1 RAD54L HNRNPDL OTUB1 RPL10L TULP4
H4C15 GPHB5 DDX51 CDH2 TRRAP CCP110 TUBGCP2 CSNK1G3 KLHL10 PACC1 USP3 PTBP1 CUL5 PMCH NDUFB10 MSL3 TLE7 DAZ1 CDT1 MRPS9 EXOC4 PLK4 SNRNP27 KLHL11 RPL39L
ZIM2 DHX8 NPRL3 RPL15 HNRNPUL2 ZFYVE19 INSL6 UBE2S TBP GAS2L1 NECAP1 GFPT1
